TER cell, Spleen
Homo sapiens, CellMarker 2.0

Papers: Human splenic TER cells: A relevant prognostic factor acting via the artemin-GFRα3-ERK pathway in pancreatic ductal adenocarcinoma. International journal of cancer 2020 (PMID 33236361)
Tissue: Spleen
Condition: normal

Marker genes (2):
- TFRC (transferrin receptor): reported as CD71; experiment (PMID 33236361)
- GYPA (glycophorin A (MNS blood group)): reported as CD235a; experiment (PMID 33236361)
